Gene set: LINC02702
Species: Homo sapiens
Database: Enrichr library lncHUB lncRNA Co-Expression
Set type: genes whose expression correlates most with the named gene across public RNA-seq samples
Resource: https://amp.pharm.mssm.edu/lnchub/

Genes (100):
SLC22A25 TF PIPOX ALB ITIH2 GC SERPIND1 FETUB FGA SLC17A2 C5 VTN MTTP AKR1D1 ITIH3 C4BPB NADK2 SERPINA10 UPB1 MST1 ANGPTL8 F11 A1CF APOH GLYCTK
THPO HAL CHST13 ITIH4 AHSG SLC30A10 APOB APOA1 AMBP CFHR2 ANGPTL3 CFHR1 SERPINA2 ABCG5 MAT1A SLC38A4 ASGR2 ARG1 F13B CPB2 APOM HORMAD2 MTHFS PAQR9 KLB
SERPINF2 HPX GBP7 FMO5 CPN1 CPN2 ASGR1 INHBC ADH1A FGB APOC4-APOC2 ABCG8 NR1I3 APOC2 ST20-MTHFS HJV ACOT12 SERPINA7 FTCD PROC SLC22A9 F12 TMPRSS6 SLC22A7 SMLR1
GLT1D1 SLC38A3 SARDH TFR2 ITIH1 CYP7A1 AGXT SLC2A2 C8B PLA2G12B PNPLA3 C2orf72 SLCO1B1 G6PC1 C2 TLCD4 F7 PECR SERPINA4 PKLR INHBE F2 SERPINC1 KNG1 MLXIPL
